# potassium ion antiporter activity (GO:0022821)

Organism: Caenorhabditis elegans
Source: WormEnrichr library GO Molecular Function AutoRIF Predicted zscore
Set type: genes predicted for the term from their co-expression with genes already linked to it

Genes (200):
aat-5, abts-3, acy-1, acy-2, aex-3, amt-3, apt-9, arcp-1, atln-2, avr-14, bug-1, C03H5.6, C26D10.6, C34B4.3, cab-1, cah-2, cal-4, ccb-1, cdka-1, ceh-18, cest-19, cha-1, che-12, cho-1, cka-2,
ckr-2, clh-2, clip-1, cmk-1, cpna-5, daf-37, dgk-1, dgk-5, DH11.5, dmsr-1, dmsr-8, dop-1, dop-2, dop-3, dop-5, dyc-1, eat-4, egl-2, egl-21, egl-8, exp-2, F10E7.9, F19C6.3, F21D12.3, F28E10.1,
F32B5.7, F54G2.1, F57C7.4, flp-1, flp-9, frm-3, frm-8, frpr-9, gar-1, gar-2, gbb-1, gbb-2, glb-24, glb-25, glc-3, glr-5, gpa-7, gpcp-1, gpr-158, H01G02.3, H10E21.5, H11E01.3, hif-1, ida-1, ilcr-1,
inx-1, jip-1, jnk-1, jph-1, K02F2.5, K05F1.6, K09E4.4, kcc-2, kcnl-1, kcnl-3, kin-1, kin-2, kin-29, klp-4, kvs-1, kvs-3, lec-3, lev-10, lgc-38, lgc-39, lgc-56, lgc-57, lgc-58, lge-1, lim-9,
lron-5, madd-4, marc-5, mec-1, mec-18, mfsd-6, mgl-3, mpz-1, nca-2, ncx-4, nep-11, nep-21, nep-26, nhr-1, nlp-14, nlp-8, nlp-99, npr-16, npr-18, npr-2, npr-29, npr-3, nrsn-1, nrx-1, nssp-70,
pde-1, pde-4, pdf-1, pdfr-1, pghm-1, pitp-1, plc-1, pll-1, prhg-1, ptl-1, qui-1, R13H7.2, rab-3, rbf-1, rga-6, rgs-6, rhgf-1, rimb-1, rpy-1, sad-1, sbt-1, scd-2, seb-3, ser-2, shk-1,
shl-1, shw-1, sipa-1, slo-1, slo-2, snt-1, snt-4, sol-1, srsy-2, ssr-2, sto-2, sue-1, syd-1, T12A7.2, T13H5.1, T28D6.5, tag-180, tax-6, tbc-16, tmc-1, tom-1, tpa-1, trk-1, twk-17, twk-43,
tyra-3, unc-1, unc-10, unc-103, unc-104, unc-13, unc-14, unc-18, unc-2, unc-25, unc-36, unc-41, unc-43, unc-49, unc-58, unc-7, unc-77, unc-79, unc-80, unc-9, VM106R.1, W05H12.1, Y73F8A.5, ZC581.9, ZK265.7
